Relations of Homo sapiens CKB in MSigDB transcription factor motif sets, through Pathway Commons

CKB has its expression controlled by AR; E4F1; ESRRA; ETS2; FOXO4; ITGAL; LEF1; MEF2A; SF1; SPI1; TBP; TCF3; ZIC2.